GO term: N-acetyl-beta-D-glucosaminide beta-(1,3)-galactosyltransferase activity
Species: Sus scrofa
Database: Gene Ontology annotations
Description: Catalysis of the reaction: an N-acetyl-beta-D-glucosaminyl derivative + UDP-alpha-D-galactose = a beta-D-galactosyl-(1->3)-N-acetyl-beta-D-glucosaminyl derivative + H+ + UDP.
Identifier: GO:0008499
Synonyms: UDP-Gal:beta-GlcNAc beta-1,3-galactosyltransferase activity; UDP-galactose beta-N-acetylglucosamine beta-1,3-galactosyltransferase activity; UDP-galactose:beta-N-acetylglucosamine beta-1,3-galactosyltransferase activity
Parent terms: is a UDP-galactosyltransferase activity; is a beta-1,3-galactosyltransferase activity
Aspect: molecular function
Evidence codes: IBA biological aspect of ancestor; IEA electronic annotation

Genes annotated directly (4):
- B3GALNT1 (beta-1,3-N-acetylgalactosaminyltransferase 1): enables, IBA; IEA
- B3GALT1 (beta-1,3-galactosyltransferase 1): enables, IEA; IBA
- B3GALT2 (beta-1,3-galactosyltransferase 2): enables, IBA; IEA
- B3GALT4 (beta-1,3-galactosyltransferase 4): enables, IEA
